Disease: Fibroadenoma of breast
Species: Homo sapiens
Database: DisGeNET, all sources
UMLS: C0178421
Class: Neoplastic Process

Score 0.1 to 0.3 (11):
AKT1 APC FAS FASLG CASP10 PIK3CA PRKAR1A PRKCD PRLR PTEN RASGRP1
